# substantia nigra, pars compacta, left

Organism: Homo sapiens
Source: Harmonizome dataset Allen Brain Atlas Adult Human Brain Tissue Gene Expression Profiles
Set type: tissue
Association: gene-tissue associations by differential expression of gene across tissues
Measurement: gene expression by microarray

High expression (1360):
SRPK2, USP32, DENR, MAST2, TUB, MCC, OC90, SRPX2, ATP6V1B2, EFCAB5, OSBPL10, KIF26B, ZAR1, ASB5, PCDH10, ARMH3, TUSC2, CRYGD, LMOD3, ST8SIA6, RCAN2, PSMD4, DEF8, TOX4, PID1,
OPTN, VRK1, GFRA1, KLHL1, NTSR1, TM2D2, SEMA6D, NPNT, ZW10, CERT1, GFER, RNF144B, ENPP1, BCL2L13, MTFR1L, SCRN1, UBFD1, CADM2, SUDS3, KLHL13, PYGL, TIMM8A, TTPAL, HMBOX1, KCNJ6,
PBX1, ALDH1A1, RET, LINC02716, CLPTM1L, SEC62, EN1, CHCHD2, MYOM1, COL12A1, SDC1, SPCS3, INSYN1, GARIN1B, CEACAM4, MFSD6, MTOR, SLC6A3, TRPC6, GPR161, APBA1, CLDN1, GRB10, INS, DRD2,
RANBP9, COL11A1, ELAVL2, TRAK1, PSME3, KCNN3, KANK4, CAB39L, ZG16B, NCAPG, YTHDC2, PDCL3, PPIP5K2, ACTR8, CPEB3, NTN1, LOC441052, MYRIP, MRPS25, ACTR6, LPGAT1, TRPV1, MFN2, FGF7, SLC2A4,
GLA, SLC25A16, LRRC8A, SLC2A13, TANGO2, POU3F2, TIMM13, RNF14, DNAJC6, SLC25A28, TAB3, DENND2A, UBE2Q2, CD276, SPHK2, KIAA0586, SIAH3, GPR26, CDC27, CORO2A, DYNC1I1, FAH, ASMT, TWIST1, SHOC2,
UNC13C, LSG1, STX7, PSMC1, CMAS, GALT, MPV17L2, RAPH1, EBF3, DFFA, GBE1, ZFHX4-AS1, COMTD1, OCRL, TMEM141, SERGEF, TCP11L1, SLC10A4, BEND4, SYNRG, SNX16, LMX1B, BCAT1, DCUN1D5, PSMD12,
WDR77, MMS22L, JMJD4, GCAT, MAP3K20, ATP6V1G1, SEC23A, MAGI3, SH3BGRL3, VPS11, MRPL13, OR7E156P, EHBP1, TPGS2, IMMT, PITX3, AP1G1, MSANTD3, CNTN4, SCP2, VAV2, FLJ30901, MAGI1, AP1M1, HSPA9,
SLC18A2, OR7G1, PLA2G12A, MAP2K6, PDCL3P4, SDC2, ACTR10, RAB3C, PRPS1L1, RAB3GAP1, LINC00261, TH, TBC1D9, UGGT1, TMEM245, IGFBP4, MIMS1, CYP27C1, RNFT2, GALNTL6, TMEM255A, TERT, ARHGAP11B, PIP5K1B, TSR1,
SORD, PTPRU, CCDC178, TANK, TMEM200C, PCTP, ALDH18A1, PRKAR2B, TMEM164, SCUBE1, NYAP2, MAP1LC3A, CADPS, NIPSNAP3A, ALDH4A1, ROBO2, RALYL, ARHGAP5-AS1, ABHD2, EXOC6B, SLC23A2, AXL, VKORC1L1, GLRA3, GSTK1,
MGC24103, UQCC1, CHRM5, OR7E36P, DDC, ZNRD2, GBF1, MAFG, UBQLN1, SLC35F6, LRRC55, ZNF593, FARSB, RABEP1, MFSD1, TOX2, SV2C, SLC8A1, DDX52, BORCS6, PCDH18, PHF23, RABL3, CHRNB3, GRAMD4,
ARHGAP11A, DOK6, FGF7P6, DCTN5, USP35, B3GALT1, SYT17, SOD1, MRPL12, UBE2J1, EXOC2, RAB14, SOX6, ATP6V0B, POMP, BCO2, SNX25, CISD3, FJX1, FAM229B, UBE2F, FBXO2, OLFM3, GSS, SYAP1,
SLX9, ADM, LINC00294, HUWE1, TEN1, HPS3, DLD, SLC12A7, FYTTD1, RSPO2, MTMR9, PARPBP, NR4A2, CPB1, LOC283683, CHEK1, EPS8, TM9SF1, ST3GAL1, PTDSS1, SH3BGRL, CFAP119, GATD3, TIMM8B, LDHD,
PEX7, ZNHIT1, ENPP5, HPGD, GBA1, GPR152, IFTAP, CERK, B4GALT6, CHRFAM7A, TSN, TMEM167B, SMAP1, RRAGB, GFM2, RIT1, ANKRD29, CDC16, UCHL1, TFDP2, FAM135B, ACTR1A, KCND3, DNER, KIF3C,
ASB1, GOLPH3L, UBE2T, TGFBR2, ARHGAP5, GSG1L, TAL2, SNHG14, LAMTOR3, TFF3, SENP5, SYNJ1, MATN3, METTL1, SRP14, OXNAD1, EMC3, SMIM10L2A, ACOT13, RTL9, RRAGC, CDS2, CLIP3, RETREG1, PCYOX1L,
POLR2C, CA13, ATPSCKMT, MAPRE1, PRCP, GCLM, AAGAB, AHCYL2, SAP30BP, C8orf33, RHOF, STAM2, CLTCL1, THAP8, NIPSNAP1, STX18, SLC9B2, EPHX2, EPS15, CENPE, YPEL2, CEP41, CD63, USP53, VAV3,
GYG1, CDK14, FXN, BZW1, SSTR1, TUBB1, KPNB1, OAZ3, BLOC1S2, PDE4D, INTS7, SMIM29, MOSPD1, STX12, CCDC85A, UBE2N, EIF4G2, SMAD2, GAN, DLEU7, EPHA5-AS1, ERBB4, RBBP8, SLC18A1, DAPL1,
TMEM208, PLEKHA5, AGK, REEP1, EYA4, PYROXD1, STK38L, PNPO, TMEM192, LOC100131532, HDLBP, UQCR11, HARS1, VGLL3, DCC, LOC100129361, AZIN1, H2AC17, HMMR, CYTOR, SNX10, TAF4B, ARL8A, CYB5R1, AIMP1,
YME1L1, RALA, ME1, HUS1, SDHCP2, LAMA3, AKAP13, QPRT, TMEM100, SEL1L2, PDZD11, AKAP6, UHMK1, FIG4, PSMC5, LLPH, KCTD21, HSPA4L, CDH11, SIN3B, COPZ1, MSI2, WARS1, IMP4, HDAC5,
RAB8B, COPS3, ELAC2, SMIM10L2B, ADK, VAT1, INTS12, SMG5, VWA8, IL1RAP, UBE2A, ASB4, GLRX3, CHST7, TUBB2B, TMCC3, DPH3P1, CYLD, LINC00886, OR7E24, PEDS1-UBE2V1, ALDOB, AP3S2, CFHR4, ARMCX2,
IZUMO2, RDH12, ABTB3, LAMTOR1, PHYHIPL, SLC25A10, CD6, GPR143, BBS4, DCUN1D1, XPR1, CES5A, EPHB2, TOMM40, SACM1L, ZWINT, STRAP, PLEKHA3, MAN2A2, MTHFD2, RCCD1, ABCF3, APOC1, ME2, MISP,
NUDT16, CCDC32, SGCD, DSTN, MRPL55, DPH3, FDX1, NDUFA2, SHISA3, GALNT2, PITRM1, TSC22D2, BCAS2, CHCHD4, CETN4P, VPS4B, FST, HCFC1R1, ARK2N, C6orf62, MAP1LC3B, FRMPD1, TNFRSF19, PTPN13, MPZL1,
MAP2K2, CCDC170, ZFHX4, KCNS3, LINC-PINT, KLHL12, SLX9P1, TNFRSF21, GET4, CTH, PRELID3B, MT2A, DYM, ULK4P3, CHCHD3, TMEM230, CERS6, TIRAP, SPATS2L, ASRGL1, IQCJ, IMPA1, RAB5A, NCBP2, MAP2K4,
TSPAN6, WDFY1, TOM1L2, ILRUN, CEP126, CSDE1, UBR1, INPP4B, ANO10, CHMP2B, DNAJC8, TXNDC17, JKAMP, BOD1, RHOQ, ZNF106, SPR, ENY2, USP12, YKT6, EAF1, AGTPBP1, TVP23A, ACAT1, ZDHHC8BP,
AGGF1, SEZ6L, ECT2, ABCA6, CFAP97, RRP8, BAG2, ANKRD52, SIL1, SERF2, ITPRIPL2, SAR1A, TEX15, LARP4, ATP2A3, EXOC1, KPNA2, CPT1A, BET1L, CEP43, FBLN5, LARP1, UTP20, PRXL2B, ATP7A,
REXO2, NPEPPS, VPS33A, DYNLL2, NTSR2, TRIM58, TTC1, PAPPA, UST, FBXO28, OPA1, TXNDC5, WNK3, TKT, MYG1, SDSL, ARHGAP24, MRPL23, NCKAP1, WNT5A, LINC01590, COX7C, ATP8A2, LPIN2, VPS4A,
TMEM182, UBE3D, NRAS, ELOVL6, CHRNA4, WDR55, ZNF503, ATAD1, RMDN1, NAA38, SMPX, CXXC4, HIBCH, CTXN3, TXN, RFK, NCOA4, NAP1L5, SCD5, CLCN3, ABCA1, RRP36, LIMK2, ATP10D, RLIMP3,
USP9X, NDUFA7, MRPL47, ANK1, NOCT, INPP5K, HSP90AB1, LYLDT1, ZNF860, CLCN7, THAP4, PGR, ANKRD50, MT1X, MRPS15, GCH1, HSD17B12, EPG5, TRIP12, PPTC7, APOC2, SPHAR, PLCH1, ISM1, TPBG,
SRA1, HEATR5B, AMPD3, APOOL, FAF1, PPFIBP2, ISOC2, ARMCX1, SLC25A21, LDHB, RAB39B, RERG, TUBB3, UGDH, SRPRB, VDAC2, AZI2, NUP93, AP3M1, NAP1L4, CDH8, UPRT, AGPAT1, KLHL7, RRAS2,
SH3BGRL2, NEB, MAN1C1, FAM199X, KLHDC10, LNPK, FLVCR1, USB1, LONP2, PSMB2, ETFDH, DOCK11, ELOVL5, DNTTIP2, LINC01260, CIAO1, WDR7, NUFIP2, GTF2B, MRPS12, TRPV2, RPAP3, SNX13, EPS8L1, CDC25A,
FICD, FAT4, USP8, CYSTM1, ALDH2, DBT, STARD3NL, TOX3, NCLN, C19orf53, KIF2A, BCAP31, TXNL1, HEYL, SARNP, C1S, SCRN3, LARS2, MRPL42, DYNC1LI1, RGS16, GPC4, FAM91A1, ACSM5, OXTR,
DYNC1H1, FBXO30, DHX36, MAPKAP1, AGPS, RHEB, HYPK, IDH1, DLK1, ZFAND3, ELAPOR2, NUS1, DPYSL5, WDR12, MT1H, UBXN8, TBC1D19, ACAA1, STAU2, USP5, ZNF271P, CSGALNACT2, TXNRD1, SLC6A15, THEM4,
KIAA0319, CDCA8, SUMO3, AP5S1, CHMP1B, SNX12, TXNL4A, MRPS11, NANOS1, MLYCD, CLTB, NDUFA3, CHRNA6, RAB1A, BHMT2, RGS6, CEP70, HIGD1A, VCP, CRAT, PEG10, NDUFA6, TSGA10, EVL, SSR1,
OSCP1, RBMS1, POLR2L, PALM2AKAP2, LRPPRC, CAPZA1, ALG14, PRKX, VPS35, RAP1B, L3MBTL4, CLINT1, TSG101, SDR39U1, TIMCC, PRPS1, MT1G, HEXA, COMMD8, SEC31A, GPX3, POLR3E, C19orf12, TTC5, B3GNT2,
LGI2, LIAS, RHOQP3, MT1L, CCDC127, THBS4, RAMAC, CPLANE2, MEGF9, CLCN6, HMGA2, LRRC3B, ACOT7, VTI1A, DNAJC13, SNAPC3, RGS3, EIF5, ZMPSTE24, TAOK1, PSMD13, USP20, AP2B1, ITSN1, ARRB1,
TRIM42, NCSTN, PI15, DHODH, UQCC5, OSBP, ACER2, MT1B, TRIOBP, DUSP3, SPAST, SLC27A4, CPLX2, SLC2A6, C4orf33, NLE1, SNRPB2, RAP1GDS1, ATP5F1A, SLC25A20, ACTRT3, SNX30, LETM1, NUDT21, PLEKHM3,
CACNA2D2, TRMT61A, TERF2IP, PLEKHB2, ECE2, IFT54, GOLGA8IP, ABHD3, DHRS9, RRP7A, GRK6, ATMIN, LOC149351, PHKA1, LRMDA, B3GALT4, FAM20C, PSMD5, MT1E, RANBP6, TRIM36, SMAD5-AS1, KGD4, SPCS2, DCUN1D4,
POPDC3, CRKL, DDA1, PSMB4, SPTLC1, CYP2U1, IRAG1, KATNAL1, SMG9, SCFD2, PWWP2B, OR1D5, KCNQ3, XPOT, RAB29, PCLAF, SGSM1, PAM16, PSMD14, DMAC2, CACUL1, UNC45A, PTPN11, SNAPIN, APEX1,
PLAA, TMEM35A, ANXA3, BLOC1S6, CCDC158, UBE3C, CFAP61, PPAT, DNAJA4, TCTN3, SRD5A1, SNRPD3, GLMP, HSD17B10, GPD1L, NR1H3, ZNF470, CATSPER3, B4GALT7, HYCC1, TTC39B, KMT5A, DRG2, TMPPE, APOL2,
GRPEL2, RESP18, LMBR1, HSPA4, TMEM267, FSD1L, CIMIP2C, JHY, MAPRE3, APOE, RPN1, ADCY7, SLC35C1, UBE2H, ACHE, NIPA2, RWDD2B, NDUFS1, SOD2, ACTR3, GEN1, BRMS1, PSMD8, GTPBP4, TMEM167A,
ZNF354B, HVCN1, CHCHD2P6, CTIF, SLC25A46, CNIH3, LOC729164, UBXN6, TSLIG3A, PCDH15, PHKB, MRPL42P5, NPM2, ZSCAN20, WDR45, PPP2R5D, SSUH2, F2RL2, NANS, KIF21A, GARS1, CENPQ, FANCF, FAM90A1, PRKAR2A,
RAN, PTBP2, STARD4, NAXE, VWC2L, NOLC1, ALKBH6, MAEA, P2RY6, MARCHF5, RTL8A, NOL3, ACADM, MARK1, RGS9BP, ST8SIA1, TPP1, ATPAF1, ARL2BP, FKRP, PPP1R3D, ALDH3A2, MAP7D3, AFDN, SARDH,
FAM174B, AIFM2, CHEK2, ARFGEF2, ADARB2, COQ2, VBP1, CAPRIN2, ZBTB7B, AR, RSPO4, ASPG, RAB4A, HSP90AA1, RNASEL, KIFBP, COL14A1, LOC100129434, GPX4, MYL12B, PPM1E, DNAJA3, WNT3, PRORP, PRDX2,
FAM43B, ZDHHC15, ATP5MC3, AKT1S1, HNMT, PLOD2, CCDC184, PPFIA2, COX6C, MOB3A, RCBTB1, MECR, ANO5, AKR7L, BRF2, KCMF1, LOC401127, VEZT, DCAF4, C8orf82, OPHN1, MRPL15, MCFD2, CHMP1A, PEBP4,
RALBP1, EMC7, PCDH8, BCAS4, TMEM126B, PLD6, ASAP2, GSK3B, DYNLT3, XPO4, ANKRD27, TSPAN31, ARHGEF6, EMG1, PI4K2A, PDZD8, RNF10, CHRNA7, DNAJC5, SNX24, SURF4, FCHSD2, SFXN1, MIR99AHG, MSH2,
ERCC2, RDH11, UACA, GALNT10, RIMKLA, XBP1, RASL10B, ASB8, PDE6H, CHP1, CDC45, DDAH1, SUCLA2, RTL8C, FGGY, ZC3H8, ARL1, AP5Z1, PDSS2, LINC02875, MGMT, EIF2AK1, CARS1, PARVB, KCNIP4,
RAB3A, NOPCHAP1, SLC19A1, CYTH4, ACSL4, DIO3OS, OR2M4, SLC25A3, CROT, HMX2, MATN2, NUB1, LAMTOR4, SLC25A40, SNRPD2, POPDC1, PSMB10, LARGE2, PLCXD2, POLR3G, CP, KLHDC7B, RDH10, LOC391722, IDH3B,
SLC31A1, DNAJC16, EVI5, MAMDC2, ABCG1, GPX1, GLB1, TAF12, PTS, MAP1LC3BP1, DAP3, PDCL, FDX2, AP5M1, DMAC2L, DDIT3, RPS19BP1, PTDSS2, H2AJ, LBH, CBL, VPS8, EIF6, ACSS3, NAPG,
C11orf24, CFAP300, SPOPL, TGFBR1, VAPB, ASB12, ARHGAP35, RNF149, SSC4D, ZBTB11-AS1, PDHX, LOC100289143, CRACD, ALDH1B1, AVPI1, TLK1, PCDHB4, CCL3L1, DNALI1, PDZRN4, ZCCHC17, TUBB2A, IARS2, UCK2, PFDN2,
MPPE1, BRAP, AKR7A2, RAP2C, DCAF12, PODXL2, STK17A, SIPA1L2, MMUT, PARS2, EIF3I, KRABD5, RNF181, DPM2, TMEM220, NEIL2, MTLN, SLC12A1, ARMH4, MPI, NF2, GADD45A, NUTF2, SMG8, FITM2,
FAF2, RECK, ERBB2, MICOS13, VDAC1P1, LOC728613, RBM11, LOC407835, EIF3CL, CCL3, HOOK3, CYSRT1, SOWAHC, COX7A2L, TDRD1, RPS26, RANGRF, TRPM2, TMEM214, TMC5, MRGBP, TPM3P9, GRSF1, PADI6, BMP2K,
NUDT19, ZSWIM4, RAB7A, NPRL3, ACOT9, DYSF, CAP1, LOC732272, ENGASE, SOCS4, LEPR, FABP1, TUFM, ACOT8, SEC11C, CAMLG, CFAP206, NEU3, STAM, PEX19, CD55, SLC25A33, SLC43A3, AKTIP, ANKHD1-EIF4EBP3,
VWA5A, KIAA1191, PBLD, DOLPP1, TUBB, NDUFV2, FERRY3, TMEM135, NOC3L, PHLDA1, GDF5, UBA52, ASAH1, SLC7A8, PHYH, PTPRJ, SNAP29, NLN, SLC17A5, PUM3, RRM2B, RAB11A, GRIPAP1, GPN1, TRAPPC13,
IMPDH1, TIMELESS, CNOT11, NT5C2, PRKACA, WT1-AS, TOR1AIP2, ZSCAN5A, SCPEP1, RANBP1, MINDY3, FAM32A, ISOC1, NDUFAF2, ZNF480, WDR5, SAYSD1, FOXP4, CYREN, VMA21, MBD2, PIWIL2, CD274, ACYP1, YIPF6,
MEST, KRT222, MED15, MBOAT2, EIF3C, ZDHHC24, CENPM, NECAP1, SUSD1, SLC67A2, MTFP1, KDM1B, GXYLT1, CD248, MRPL21, ZMAT3, MIR4435-2HG, UBE2V2, COX7B, STMN2, SENP2, PLA2G1B, STRIP2, TRDN, APTX,
SYTL4, RECQL, STT3B, NUDT3, PTRH1, PACSIN2, NSF, CLPB, RAB3GAP2, NIPSNAP3B

Low expression (257):
JUND, OBI1, PHTF2, CNOT2, THYN1, PCM1, CEP57L1, MTR, LINC01341, RGMB, ZSCAN12, SIAH2, NDST3, OVGP1, NRIP1, CNPY2, CEACAM19, TCEAL8, TMEM260, KCNJ3, ZNF280D, SESN1, SPSB2, PCDHB14, SERBP1,
NLGN4X, EIF4B, CCDC47, FGF14, C5orf24, ALG13, ANKRD36C, CRABP2, TFRC, RTN4R, NUDT9, IQCN, TIA1, CSTF2T, DTWD1, SOX12, FAM241A, SYN2, ZNF789, NPTX1, CDHR2, MCMBP, ADAMTSL1, SLC6A17, YAE1,
HNRNPA3, CDH22, TUBD1, CDYL, ATP2B1, IFT25, PCDHGB4, ZNF782, PRKCE, ZBTB8A, HNRNPA3P1, ZNF519, UTP23, ZFP37, MRPS5, PHF13, GPBP1, LOC100132261, H3C1, SPDYE5, DCP1A, LOC283861, LAT, NPEPL1, IGFBP5,
PRSS3P2, KCNK3, SPOCK1, FUS, LOC100128398, SCNN1D, KCTD8, PHF19, HNRNPH1, GALNT18, TSPAN5, JMJD1C, ZNF704, ILF3-DT, NAB2, PRP4K, PCDHB10, TDG, PLK5, SCN1A, RYR2, HDAC4, TPM4, LOC100287869, GALNT16,
LINC00667, ZNF639, ZDHHC11, PCDHB12, CNOT8, ZNF268, RASGRP1, CABIN1, H4C14, ZBED4, FNIP2, DOP1B, RSPO3, TIAM1, BBS1, POLD3, ZNF502, ENDOV, DTWD2, HNRNPU, PRSS1, RAB3IP, GLCCI1, NR2C2AP, PTPRD,
NPIPB15, ZNF567, MYC, THUMPD1, TIGD3, CEP95, CNOT6L, LUC7L3, PPARG, RBBP6, SKI, PRSS3, WARS2, TIGD1, FIGNL2, ANP32A, TMEM14B, LAMB1, SRRM1, HMGB1, ZBED8, GCHFR, FAM76B, NR3C1, FBF1,
PURB, MAGOHB, DPY19L2P4, TSEN2, NIFK, SYN3, CKS1BP6, FBXO34, NELL1, ANKRD49, HNRNPDL, THBS3, PWWP2A, NPIPB4, IFI6, RBMX, PRR14, KCNC3, ACBD6, GOLGA8A, NNAT, LRRN1, LINC02145, NIN, ANKRD36B,
SLIT3, RBM12, NR2C1, TCP10L3, EFCC1, EPHB1, PCID2, TXNDC16, NCKIPSD, CHST2, PTPN2, EGR1, SORCS3, NACA, EXOSC8, PCDHB15, ADAM22, HACL1, DEPDC1, HNRNPA1, L1TD1, FNBP4, H4C1, RASGRP2, SMG1P2,
LOC100131360, LRP2BP, ERO1B, CASP3, H1-3, PHLDB3, SEL1L3, MROH8, AMD1, KMT2E, DPY19L1P1, ZNF136, RSKR, HTR1E, DACT1, ZNF518A, TCERG1L, NPR1, DNAJB5, OPCML, EPHA4, NASP, SPHKAP, GPR137C, PAGR1,
ZNF417, ZC3H6, RFXAP, HNRNPA2B1, ILDR1, DGKG, LOC649294, MIDEAS, FBXO46, ZNF540, FCHO2, BAHCC1, RBFOX1, WDR90, ACR, ZBED5, KRTAP10-1, RAX2, CCND2, IDNK, CACNA1I, TKTL1, SCGB3A1, FGFBP3, STX10,
IFIT1, THSD1, STMN4, SULT1A2, SPEN-AS1, UBAP1L, SS18L2
